Organism: Homo sapiens
Source: Gene Ontology annotations (part 5 of 9)
Aspect: cellular component
Further genes annotated only to more specific terms: 5567
Evidence codes: EXP inferred from experiment; HDA high-throughput direct assay; IBA biological aspect of ancestor; IC inferred by curator; IDA direct assay; IEA electronic annotation; IGI genetic interaction; IMP mutant phenotype; IPI physical interaction; ISO sequence orthology; ISS sequence or structural similarity; NAS non-traceable author statement; TAS traceable author statement

Genes annotated directly, continued:
- MTMR9: is active in, IBA | located in, IDA PMID:16787938; EXP PMID:19038970; IEA
- MTOR: is active in, IBA | located in, IDA PMID:11853878; EXP PMID:11930000; EXP PMID:18497260; IDA PMID:20381137; 1 more
- MTPAP: located in, EXP PMID:18172165; IEA
- MTSS1: located in, TAS PMID:12570871; IEA
- MTSS2: located in, EXP PMID:20875796; IEA
- MTURN: is active in, IBA | located in, IDA PMID:24681962; IEA
- MTUS1: colocalizes with, IBA
- MTUS2: colocalizes with, IBA
- MUCL3: located in, EXP PMID:29242154; IEA
- MVD (mevalonate diphosphate decarboxylase): is active in, IDA PMID:14972328 | located in, IEA
- MVK: located in, EXP PMID:14730012; IEA
- MVP: is active in, IBA | located in, EXP PMID:15133037; IDA PMID:16441665; IEA
- MX1 (MX dynamin like GTPase 1): is active in, IBA | located in, EXP PMID:11880649; EXP PMID:20603636; IDA PMID:21859714; EXP PMID:21992152; 2 more
- MX2: is active in, IBA | located in, TAS PMID:8798556; IEA
- MYADML2: located in, IDA PMID:21325632
- MYC: located in, EXP PMID:22719065; IEA
- MYCBP: located in, IDA PMID:12151104; IDA PMID:9797456; IEA
- MYCBP2: is active in, IC PMID:29997255
- MYCBPAP: located in, IDA PMID:12151104; IEA
- MYCNOS: located in, IDA PMID:24391509; IEA
- MYD88: is active in, IDA PMID:15361868; IDA PMID:9430229 | located in, IDA PMID:22155231; EXP PMID:37971847; IEA
- MYH10: is active in, IBA | located in, IDA PMID:7699007; IEA
- MYH8: is active in, IBA | located in, IDA (part of skeletal muscle myoblast) PMID:21370490
- MYH9: is active in, IBA | located in, IDA PMID:22693546; IDA PMID:7699007; IEA
- MYLK: is active in, IDA PMID:20053363; IBA | located in, IDA PMID:20053363; IEA
- MYLK2: is active in, IBA | located in, IDA PMID:21556048; IEA
- MYO16: located in, ISS; IEA; ISS PMID:11588169
- MYO18A: is active in, IBA | located in, EXP PMID:12761286; IEA
- MYO1A (myosin IA): is active in, IBA | located in, IDA PMID:9858156
- MYO1C: is active in, IBA | located in, IDA (part of podocyte) PMID:21402783; EXP PMID:22736583; IDA PMID:9858156; IEA
- MYO3A: located in, IDA PMID:25822849; IEA
- MYO5A: is active in, IBA | located in, IDA PMID:9852149
- MYO6: is active in, IBA | located in, IDA PMID:16507995; IDA PMID:16949370; IDA PMID:9852149; ISS; 1 more
- MYO7A: is active in, IBA | located in, IDA PMID:23704327; ISS; IEA
- MYO9B (myosin IXB): located in, IDA PMID:8907710
- MYPN: located in, EXP PMID:11309420; IEA
- MYRF: located in, EXP PMID:23966832; IEA
- MZB1: located in, EXP PMID:11350957; IDA PMID:11350957; IEA
- NAA10: located in, EXP PMID:12464182; IDA PMID:15496142; IDA PMID:25489052; IDA PMID:25732826; 1 more
- NAA11: located in, NAS PMID:16638120; IEA
- NAA15 (N-alpha-acetyltransferase 15, NatA auxiliary subunit): is active in, IBA | located in, IDA PMID:12140756; IDA PMID:15496142; NAS PMID:16638120; IEA
- NAA16: is active in, IBA | located in, NAS PMID:16638120; ISS
- NAA20: located in, IDA PMID:18570629; IDA PMID:25732826; IEA
- NAA25: is active in, IBA | located in, IDA PMID:18570629; IEA
- NAA30: located in, IDA PMID:19398576; NAS PMID:19398576; IDA PMID:25732826; IEA
- NAA35: located in, IDA PMID:19398576; NAS PMID:19398576; ISS; IEA
- NAA38: located in, IDA PMID:19398576; NAS PMID:19398576; IEA
- NAA40: located in, EXP PMID:25732826; IEA
- NAA50: located in, IDA PMID:16507339; IDA PMID:17502424; IDA PMID:25732826; EXP PMID:27422821; 1 more
- NAA80: is active in, IBA | located in, IDA PMID:10644992
- NAAA: located in, IDA PMID:10610717
- NACA: is active in, IBA | located in, IDA PMID:10982809; EXP PMID:12689679; EXP PMID:15299025; EXP PMID:20214399; 2 more
- NAE1: located in, TAS PMID:8626687
- NAF1: located in, IMP PMID:27510903; IEA
- NAIP: located in, NAS PMID:24803432; ISS
- NANOS1: located in, IDA PMID:12690449; IDA PMID:17047063; EXP PMID:19168546; IEA
- NANOS2: located in, IDA PMID:19168545; IEA
- NANOS3: located in, IDA PMID:21421998; IEA
- NANS: located in, NAS PMID:10749855
- NAP1L1: located in, EXP PMID:20002496; EXP PMID:28659470; ISS; IEA
- NAP1L4: located in, EXP PMID:10764593; IDA PMID:9325046; IEA
- NARS1: is active in, IBA | located in, TAS PMID:9421509; IEA
- NBPF1: located in, EXP PMID:16079250; IEA
- NBR1: located in, EXP PMID:19427866; EXP PMID:35914352; EXP PMID:38169523; IEA
- NCAPD2: colocalizes with, IDA PMID:12138188 | located in, NAS PMID:10958694; IEA
- NCBP1: located in, EXP PMID:17289661; NAS PMID:19648179; IDA PMID:26382858; IEA
- NCBP2: located in, NAS PMID:19648179; IDA PMID:8601613; IEA
- NCBP3: located in, IDA PMID:26382858; IEA
- NCCRP1: is active in, IBA | located in, IDA PMID:22087255; IEA
- NCK1: is active in, IDA (part of T cell) PMID:38614099; IBA | located in, NAS PMID:12110186; TAS PMID:2107526; IDA PMID:25468996; IEA
- NCK2: is active in, IBA | located in, NAS PMID:12110186; IDA PMID:25468996; IEA
- NCKAP1L: located in, EXP PMID:16417406; IEA
- NCOA3: located in, IDA (part of keratinocyte) PMID:17223341; IEA
- NCS1 (neuronal calcium sensor 1): located in, IDA PMID:12783849; ISS; IEA
- NDFIP2: located in, IDA PMID:12796489; IEA
- NDOR1: located in, IDA PMID:10625700; IEA
- NDRG1: is active in, IBA | located in, IDA PMID:9766676; IEA
- NDRG3: is active in, IBA | located in, IDA PMID:11936845
- NDRG4 (NDRG family member 4): is active in, IBA | located in, NAS PMID:11352569; IDA PMID:12755708; IEA
- NDUFA13: located in, IDA PMID:10924506
- NDUFAF6: located in, IDA PMID:22019594; IEA
- NEBL: located in, EXP PMID:15004028; IEA
- NECAB3: is active in, IBA | located in, IDA PMID:10833507
- NEDD4: is active in, IBA | located in, IDA PMID:11342538; IDA PMID:12796489; IEA
- NEDD4L: is active in, IBA | located in, EXP PMID:15496141; EXP PMID:27694961; IEA
- NEDD9: is active in, IBA | located in, EXP PMID:11827972; TAS PMID:9584194; IEA
- NEFH: located in, IDA PMID:27040688; ISS; IEA
- NEIL1 (nei like DNA glycosylase 1): located in, IDA PMID:17611195
- NEK1: located in, IDA PMID:15604234; EXP PMID:18843199; IEA
- NEK4: located in, EXP PMID:21685204; ISS; IEA
- NEK6: located in, IDA PMID:12054534; IEA
- NEK7: located in, EXP PMID:17586473; ISS; IEA
- NEK8: located in, EXP PMID:18199800; IEA
- NEK9: located in, EXP PMID:14660563; IEA
- NELL1: is active in, IBA | located in, IDA PMID:21723284; IEA
- NES: located in, IDA PMID:19384922; IEA
- NEU2: is active in, IBA | located in, TAS PMID:8253770
- NEURL3: is active in, IDA PMID:30111563 | located in, EXP PMID:35792897; IEA
- NF1: located in, IEA; ISS PMID:1550670
- NF2: is active in, IDA PMID:17974916 | located in, IDA PMID:9537418; IEA
- NFATC1: located in, EXP PMID:16511445; TAS PMID:8202141; ISS; IEA
- NFATC2: located in, IDA PMID:12656674; TAS PMID:8668213; IEA
- NFATC3: located in, IDA PMID:18815128; IEA
- NFATC4: located in, EXP PMID:11997522; EXP PMID:17213202; EXP PMID:18347059; EXP PMID:18668201; 1 more
- NFE2L2: located in, IDA PMID:15601839; IDA PMID:22492997; IEA
- NFKB1: is active in, ISS (part of macrophage) | located in, IDA PMID:11819787; EXP PMID:1423592; IGI with IL32 (part of T cell) PMID:23729669; EXP PMID:9865693; 1 more
- NFKB2: located in, IDA PMID:15677444; IEA
- NFKBIA: is active in, IDA PMID:1493333 | located in, EXP PMID:10655476; IDA PMID:3140380; IEA
- NFKBIE: is active in, IBA | located in, IDA PMID:9135156; IEA
- NGFR: located in, EXP PMID:22566094; IEA
- NGLY1: located in, IDA PMID:15358861; IEA
- NHERF1: located in, IDA PMID:17895247; IDA PMID:20736378; IEA
- NHERF4: located in, EXP PMID:19088451; IEA
- NIBAN1: located in, IDA PMID:16949643; IEA
- NIBAN2: located in, IDA PMID:14602737; IDA PMID:18628527
- NIF3L1: is active in, IBA | located in, EXP PMID:11124544; IDA PMID:12951069; IDA PMID:15163635; IEA
- NIFK: located in, IDA PMID:11342549
- NINL: located in, EXP PMID:16254247; IEA
- NIT1: located in, IEA; ISS PMID:9671749
- NKD2: is active in, IBA | located in, EXP PMID:15064403; EXP PMID:17553928; IEA
- NLRC3: located in, IDA PMID:15705585; IDA PMID:24560620; IDA PMID:25277106; IEA
- NLRC4: located in, NAS PMID:24803432; IEA
- NLRC5: located in, IDA PMID:20061403; IDA PMID:20434986; IEA
- NLRP1 (NLR family pyrin domain containing 1): located in, EXP PMID:17164409; NAS PMID:28263976; IEA
- NLRP10: is active in, IBA | located in, IDA PMID:22672233; IEA
- NLRP12 (NLR family pyrin domain containing 12): is active in, IBA | located in, IDA PMID:12019269; EXP PMID:30902577; IEA
- NLRP2: is active in, IBA | located in, IDA PMID:15030775; EXP PMID:15456791; IEA
- NLRP2B: located in, IDA PMID:24871464; IEA
- NLRP3: is active in, IDA PMID:34512673; IBA | located in, TAS PMID:15967716; IDA PMID:17164409; NAS PMID:28263976; IDA PMID:39225180
- NLRP4: is active in, IDA PMID:27692986; IBA
- NLRP5: located in, IDA PMID:19192343; IDA PMID:19542546; IDA PMID:25542835; EXP PMID:37922900; 2 more
- NMD3: is active in, IBA | located in, IDA PMID:12724356; IDA PMID:12773398; IDA PMID:23782956; IEA
- NME1: is active in, IBA | located in, EXP PMID:12628186; TAS PMID:16130169; EXP PMID:16313181; EXP PMID:16442775; 2 more
- NME2: is active in, IBA | located in, IDA PMID:15703214; EXP PMID:16442775; IDA PMID:17532299; IEA
- NME3: is active in, IBA | located in, IDA PMID:26945015; IEA
- NME7: located in, IDA PMID:24807905; IEA
- NME8: located in, IDA PMID:11737268; ISS (part of spermatid; existence overlaps spermatogenesis); IEA
- NMI: is active in, IDA PMID:25088258; IBA | located in, IDA PMID:10597290; EXP PMID:10779520; IDA PMID:10950963; EXP PMID:29377960; 2 more
- NMNAT2 (nicotinamide nucleotide adenylyltransferase 2): located in, EXP PMID:16118205; IEA
- NMT1: located in, IDA PMID:9353336; IDA PMID:9506952; IEA
- NMT2: located in, IDA PMID:9506952; IEA
- NOD1: located in, IDA PMID:10329646; TAS PMID:15967716; EXP PMID:31649195; IEA
- NOD2: located in, EXP PMID:14570728; TAS PMID:15967716; EXP PMID:15998797; EXP PMID:19701189; 5 more
- NOL12: located in, EXP PMID:29069457; IEA
- NOL3: located in, EXP PMID:10196175; IDA PMID:10196175; IEA
- NOLC1: located in, TAS PMID:7657714; IEA
- NOS1: located in, TAS PMID:17892502; IEA; ISS (part of cerebellar granule cell; part of cell periphery) PMID:23549614
- NOS2: located in, IDA PMID:12085352; IDA PMID:9916929; IEA
- NOS3: located in, IDA PMID:9794441; ISS (part of endothelial cell; part of aortic valve leaflet; existence overlaps aortic valve morphogenesis); IEA
- NOSIP (nitric oxide synthase interacting protein): located in, IDA PMID:15548660; EXP PMID:16135813; IEA
- NOTCH2: located in, EXP PMID:25985737; IEA
- NOTCH2NLA: located in, EXP PMID:14673143; IEA
- NOX4: located in, EXP PMID:15721269; EXP PMID:39909992; IEA
- NPAT: located in, IDA PMID:17068332
- NPM1: is active in, IBA | located in, IDA PMID:9121481; IEA
- NPSR1: located in, EXP PMID:15947423; IDA PMID:15947423; IEA
- NQO1 (NAD(P)H quinone dehydrogenase 1): is active in, IEA | located in, TAS PMID:2843525
- NR0B1: is active in, IBA | located in, IDA PMID:16709599; IDA PMID:17686645; IEA
- NR0B2: is active in, IBA | located in, IDA PMID:14752053; IEA
- NR1H2: located in, IDA PMID:12393874
- NR1I2: located in, EXP PMID:26534988; IEA
- NR3C1: located in, IDA PMID:15769988; IDA PMID:17635946; IDA PMID:22022502; EXP PMID:27120390; 4 more
- NR4A2: located in, EXP PMID:23283970; IEA
- NR5A2: located in, IDA PMID:15205472
- NRBF2: located in, IDA; ISS; IEA
- NRL: located in, IDA PMID:11477108; IEA
- NRP1: located in, EXP PMID:30623799; IEA
- NSD2: located in, EXP PMID:15677557; EXP PMID:16197452; IEA
- NSFL1C: located in, NAS PMID:16601695
- NSG1: located in, TAS PMID:9013775
- NSMAF: located in, TAS PMID:8808629
- NSMF: is active in, IBA | located in, IDA PMID:20025934; IEA
- NSUN2: is active in, IBA | located in, IDA PMID:17071714; EXP PMID:31276587; IEA
- NSUN6: located in, IDA PMID:26160102; IEA
- NT5C: located in, IDA PMID:10681516; IEA
- NT5C1A: located in, TAS PMID:599155; IEA
- NT5C2: is active in, IDA PMID:9371705
- NT5C3A: is active in, IBA | located in, IDA PMID:8557639; IEA
- NTN1: located in, EXP PMID:28945198; IEA
- NUAK1: located in, IDA PMID:21317932; IEA
- NUBP1: located in, EXP PMID:18573874; EXP PMID:29848660; NAS PMID:32222833; IEA
- NUBP2: located in, EXP PMID:29848660; NAS PMID:32222833; IEA
- NUCKS1: is active in, IBA | located in, IDA PMID:17604136; IEA
- NUDC: is active in, IBA | located in, IDA; IDA PMID:25468996
- NUDT1: is active in, IBA | located in, IDA PMID:7782328
- NUDT12: located in, IDA PMID:12790796; IEA
- NUDT16: located in, IDA PMID:20385596; IDA PMID:21070968; IDA PMID:21337011; IEA
- NUDT21: located in, IDA PMID:19864460; IEA
- NUDT3: is active in, IBA | located in, IDA PMID:34788624; IEA
- NUDT6: located in, IDA PMID:11266510; EXP PMID:17569023; IEA
- NUDT9: located in, IDA PMID:37343711; IEA
- NUFIP2: located in, IDA PMID:12837692; IDA PMID:26184334; IEA
- NUP62: located in, NAS PMID:10373430; IDA PMID:24107630
- NUP85: located in, EXP PMID:15995708; IEA
- NUPR1: located in, IDA PMID:16300740; IEA
- NUTM1: located in, EXP PMID:17934517; IEA
- NXF1: located in, EXP PMID:10924507; EXP PMID:18596238; EXP PMID:19324961; IDA PMID:19864460; 1 more
- NXF3: located in, IDA PMID:11545741; IEA
- NXF5: located in, IDA PMID:11566096; IEA
- NXNL1: located in, IDA PMID:21079812; IEA
- NXT1: located in, TAS PMID:10567585; IEA
- OAS1: colocalizes with, IDA PMID:21245038 | located in, IDA PMID:19923450; EXP PMID:3753689; IDA PMID:3753689; EXP PMID:3754863; 2 more
- OAS2: located in, EXP PMID:19923450; IDA PMID:19923450; IEA
- OAS3: located in, IDA PMID:19923450; IDA PMID:9880533; IEA
- OASL: located in, IDA PMID:9826176; IEA
- OBSL1: located in, IDA PMID:24793695; IEA
- OCRL: is active in, IBA | located in, IDA PMID:12915445
- ODAM: is active in, IBA | located in, IDA (part of ameloblast) PMID:25911094; IEA
- OGA: located in, EXP PMID:11148210; EXP PMID:11341771; EXP PMID:11788610; IEA
- OGT: located in, EXP PMID:21285374; EXP PMID:26678539; EXP PMID:27713473; NAS PMID:31527085; 1 more
- OLFM2: located in, IDA PMID:25298399; IEA
- OOEP: located in, IDA PMID:25542835; IEA
- OOSP2: located in, IDA PMID:31429579; IEA
- OPN3: located in, IDA PMID:30168605; IEA
- OPN5: located in, IDA PMID:30168605
- OPRM1: located in, EXP PMID:20525224; IEA
- OPTN: is active in, IBA | located in, TAS PMID:9488477; IEA
- OSBP: located in, IDA PMID:21988961
- OSCP1: is active in, IBA | located in, IDA (part of mucosa of nasopharynx) PMID:19727524; IEA
- OSGEP: is active in, IBA | located in, IDA PMID:28805828; IEA
- OTUD3: located in, IDA PMID:26280536; EXP PMID:35675826; IEA
- OTUD4: is active in, IC PMID:36943869 | located in, EXP PMID:25944111; IEA
- OTUD7B (OTU deubiquitinase 7B): is active in, IBA | located in, IDA PMID:11463333; EXP PMID:21888622; IEA
- OTULIN: is active in, IBA | located in, IDA PMID:23746843; IEA
- OTULINL: located in, IDA PMID:31056421; IEA
- OVCA2: is active in, IBA | located in, IDA PMID:16368187; IEA
- OXSR1: is active in, IDA PMID:22989884; IBA | located in, IEA
- P2RX6: located in, IDA PMID:12088286
- P3H1: located in, IDA PMID:1095156
- PA2G4 (proliferation-associated 2G4): located in, IDA PMID:16832058; IDA PMID:19037095; IEA
- PABIR1: is active in, IBA | located in, IDA PMID:33108758; IEA
- PABPC1: located in, EXP PMID:20573744; EXP PMID:21883093; EXP PMID:23077296; IDA PMID:28733330; 4 more
- PABPC1L: located in, EXP PMID:37052235; IEA
- PABPC3: located in, NAS PMID:11328870; IEA
- PABPC4: located in, EXP PMID:17289661; IDA PMID:21940797; IDA PMID:8524242; TAS PMID:8524242; 1 more
- PABPN1: located in, EXP PMID:10688363; EXP PMID:11001936; EXP PMID:14663186; EXP PMID:17289661; 1 more
- PACSIN2: is active in, IBA | located in, TAS PMID:10431838; ISS; IEA
- PADI1 (peptidyl arginine deiminase 1): is active in, IBA | located in, IDA PMID:12416996; IEA
- PADI2: is active in, IBA | located in, IDA (part of stratum basale of epidermis; part of keratinocyte; part of stratum spinosum of epidermis; part of keratinocyte; part of stratum granulosum of epidermis) PMID:12392711; IEA
- PADI3: is active in, IBA | located in, IDA PMID:27866708; IEA
- PADI4: is active in, IBA | located in, EXP PMID:15629448; IEA
- PADI6: is active in, IBA | located in, IDA PMID:27545678; EXP PMID:37922900; IEA
- PAF1: part of, IDA PMID:22046413
- PAFAH1B1: is active in, IBA | located in, NAS PMID:15572112; IEA
- PAFAH1B2: is active in, IBA | located in, NAS PMID:15572112; TAS PMID:16130169; IEA
- PAFAH1B3: is active in, IBA | located in, NAS PMID:15572112; IEA
- PAFAH2: located in, EXP PMID:9494101; ISS; IEA
- PAGE4: located in, IDA PMID:12489849; IDA PMID:24559171; IDA PMID:25374899; IEA
- PAICS: located in, IDA PMID:25468996
- PAIP1: located in, TAS PMID:9548260; IEA
- PAIP2 (poly(A) binding protein interacting protein 2): is active in, IBA | located in, IDA; IDA PMID:11172725; IEA
- PAIP2B: is active in, IBA | located in, IC PMID:16804161
- PAK1: is active in, IBA | located in, EXP PMID:11896197; IDA PMID:16278681; IDA PMID:23260667; IDA PMID:25766321; 1 more
- PAK2: is active in, IDA PMID:21555521; IBA | located in, EXP PMID:19923322; IDA PMID:25468996; IEA
- PAK4: is active in, IDA PMID:26598620; IBA | located in, EXP PMID:12356872; IEA
- PAN2: is active in, IEA | located in, EXP PMID:14583602; EXP PMID:16284618; IEA
- PAN3: is active in, IEA | located in, EXP PMID:28559491; IEA
- PANK1: located in, IDA PMID:14523052; IEA
- PANK2: located in, EXP PMID:12554685; IPI PMID:12554685; IEA
- PANK3: located in, EXP PMID:23152917; IEA
- PAPOLA: located in, IDA PMID:8302877; TAS PMID:8302877; IEA
- PARG (poly(ADP-ribose) glycohydrolase): is active in, IBA | located in, EXP PMID:15212953; EXP PMID:16460818; EXP PMID:22433848; TAS PMID:9925755; 1 more
- PARK7: is active in, IBA | located in, IDA PMID:12446870; EXP PMID:12851414; EXP PMID:14579415; EXP PMID:15976810; 7 more
- PARN: located in, TAS PMID:9736620; IEA
- PARP1: located in, EXP PMID:33168626; IEA
- PARP10: is active in, IBA | located in, IDA PMID:15674325; IDA PMID:22176891; IDA PMID:23473667; IEA
- PARP14: is active in, IBA | located in, IDA PMID:27796300; IEA
- PARP4: is active in, IBA | located in, IDA PMID:10477748; IEA
- PARP9: is active in, IBA | located in, IDA PMID:16809771; IDA PMID:23230272; IDA PMID:26479788; IDA PMID:27796300
- PASK: is active in, IBA | located in, IDA PMID:17595531; IEA
- PATL2: located in, IDA PMID:20584987; EXP PMID:28965849; IEA
- PAWR: is active in, IBA | located in, IDA PMID:14627703; TAS PMID:8943350; IEA
- PAX6: located in, IDA PMID:17291498
- PAXX: located in, EXP PMID:29144403; IEA
- PBLD: is active in, IBA | located in, IDA (part of epithelial cell; part of mucosa of stomach) PMID:17929853
- PBX1: located in, IDA PMID:18973687; IEA
- PC: located in, IDA PMID:23861867; IDA PMID:34547241
- PCBD1: located in, EXP PMID:24204001; IEA
- PCBP1: is active in, IBA | located in, IDA PMID:25468996; EXP PMID:7607214; IEA
- PCBP2: is active in, IBA | located in, IDA PMID:19029303; EXP PMID:7607214; IEA
- PCID2: located in, IDA PMID:23591820; IEA
- PCM1: located in, TAS PMID:8120099; ISS; IEA
- PCSK9: located in, IDA PMID:22580899; IEA
- PCYT1B: located in, TAS PMID:9593753; IEA
- PDCD10: located in, IDA PMID:22652780; IEA
- PDCD4: located in, IMP PMID:16357133; ISS; IEA
- PDCD5: located in, HDA PMID:16791210
- PDCD6: located in, IDA PMID:11278427; IDA PMID:14999017; IDA PMID:17045351; IDA PMID:17196169; 4 more
- PDCL3: is active in, IBA | located in, IDA PMID:15371430; IDA PMID:26059764; IEA
- PDE2A: located in, IDA PMID:10375378; IDA PMID:19506089; EXP PMID:28463107; IEA
- PDE4B: located in, EXP PMID:17519386; IEA
- PDE4DIP: located in, IDA PMID:11374908
- PDE7A (phosphodiesterase 7A): located in, EXP PMID:9195912; IEA
- PDE9A (phosphodiesterase 9A): located in, EXP PMID:17090334; IEA
- PDLIM1: located in, IDA PMID:10861853; IDA PMID:11110697; IEA
- PDLIM4: located in, IDA PMID:21636573; IEA
- PDPK1: located in, IDA PMID:9637919; IEA
- PDZD11: located in, EXP PMID:12763866; IEA
- PDZD2: located in, IDA PMID:11289102; IEA
- PEF1: located in, IDA PMID:11278427; IEA
- PEG10: located in, EXP PMID:12810624; IDA PMID:15611116; EXP PMID:16423995; EXP PMID:17621626; 1 more
- PELI1: is active in, IC PMID:33215753
- PELP1: located in, EXP PMID:11481323; IEA
- PER1 (period circadian regulator 1): is active in, IBA | located in, IDA PMID:24005054; IEA
- PER3: is active in, IBA | located in, IDA PMID:26903630; IEA
- PERP: located in, EXP PMID:25486861; IEA
- PEX1: located in, IDA PMID:9588209
- PEX19: located in, IDA PMID:10051604; EXP PMID:10704444; EXP PMID:11259404; IMP PMID:12924628; 4 more
- PEX5: located in, IDA PMID:10514471
- PEX6: located in, IDA PMID:8670792
- PF4: located in, IDA PMID:23245326
- PFDN2 (prefoldin subunit 2): located in, IDA PMID:16876117; IDA PMID:17936702; IEA
- PFDN4: is active in, IBA | located in, IDA PMID:17936702; IEA
- PFDN5: is active in, IBA | located in, TAS PMID:16130169; IEA
- PFKP: located in, IDA PMID:25468996; IEA
- PFN1 (profilin 1): is active in, IBA | located in, IDA (part of smooth muscle cell) PMID:24700464; IEA
- PFN4: located in, EXP PMID:19419568; IEA
- PGAM1: located in, IDA (part of leukocyte; part of Leydig cell; part of testis; part of Sertoli cell; part of testis) PMID:22590500
- PGBDF: located in, IDA PMID:42276287; IEA
- PGM1: located in, NAS PMID:1530890; IEA
- PHAF1: located in, EXP PMID:33499712; IEA
- PHAX (phosphorylated adaptor for RNA export): located in, EXP PMID:11333016; IEA
- PHB1: located in, EXP PMID:14500729; IDA PMID:16964284; IDA PMID:31899195; IEA
- PHB2: located in, EXP PMID:17565718; IDA PMID:19116139; EXP PMID:19496786; IDA PMID:32276428; 1 more
- PHF14: located in, EXP PMID:23688586; IDA PMID:23688586; IEA
- PHF23: located in, EXP PMID:25484098; IEA
- PHLDA1: located in, EXP PMID:11369516; IEA
- PHLDB2: located in, EXP PMID:12376540; IEA
- PHLPP1: is active in, IC PMID:28147277; IBA | located in, IEA
- PHYHIP: is active in, IBA | located in, IDA PMID:15694837; IEA
- PI4KA: is active in, IBA | located in, IDA PMID:23229899; EXP PMID:24417819; IEA
- PI4KB: is active in, IBA | located in, TAS PMID:9584208
- PIAS4: located in, IDA PMID:16816390
- PIBF1: located in, EXP PMID:25218441; IEA
- PICK1 (protein interacting with PRKCA 1): located in, IDA PMID:11343649; IDA PMID:16314870; IEA
- PID1: is active in, IBA | located in, IDA PMID:16815647; IEA
- PIDD1: located in, EXP PMID:39532532; EXP PMID:16360037; IDA PMID:17159900; IMP PMID:21726810; 1 more
- PIH1D1: is active in, IBA | located in, IDA PMID:22368283
- PIK3C2A: is active in, IBA | located in, EXP PMID:11606566; EXP PMID:14563213; IDA PMID:21081650; IEA
- PIK3CB: is active in, IDA PMID:21383062; IBA | located in, IEA
- PIK3CG: is active in, IBA | located in, EXP PMID:12163475; IDA PMID:12507995; IEA
- PIK3R1: located in, IDA PMID:20348923; IEA
- PIM1: is active in, IBA | located in, IDA PMID:1825810; IDA (part of cardiac muscle cell; part of vascular associated smooth muscle cell) PMID:21474815; IEA
- PIN1: located in, IDA (part of neuron) PMID:16697218; EXP PMID:21497122; IDA PMID:25576397; IEA
- PIN4: located in, IDA PMID:12144781; IEA
- PINK1: located in, IDA (part of neuron; part of brain; part of cell body) PMID:16702191
- PIP4K2A: located in, EXP PMID:20583997; IEA
- PIP4K2B: located in, EXP PMID:20583997; IEA
- PIR: located in, IDA PMID:20089166; IEA
- PISD: located in, EXP PMID:33593792; IEA
- PITHD1: is active in, IBA | located in, IDA PMID:25134913; IEA
- PITPNC1 (phosphatidylinositol transfer protein cytoplasmic 1): is active in, IBA | located in, IDA PMID:10531358; IEA
- PIWIL2: located in, IDA PMID:28025795; ISS; IEA
- PIWIL3 (piwi like RNA-mediated gene silencing 3): located in, IDA PMID:28025795; IEA
- PIWIL4: located in, EXP PMID:15489334; EXP PMID:25038252; IDA PMID:28025795; ISS; 1 more
- PJA2: is active in, IBA | located in, IDA PMID:21423175; IDA PMID:28471450; IEA
- PKD2: located in, IDA PMID:10770959; IMP PMID:16311606; IEA
- PKHD1: located in, EXP PMID:15458427; IDA PMID:20709014; IEA
- PKM (pyruvate kinase M1/2): is active in, IBA | located in, IDA; IDA PMID:18298799; IDA PMID:22056988; EXP PMID:25263439; 4 more
- PKN1: located in, IDA PMID:12514133; IDA PMID:17332740; EXP PMID:9478917; IEA
- PKN2 (protein kinase N2): located in, EXP PMID:11356191; IDA PMID:17332740; IEA
- PKP1: is active in, IBA | located in, IDA PMID:20613778; IDA PMID:23444369; IEA
- PKP2: is active in, IBA | located in, IDA PMID:34368962; IEA
- PKP3: is active in, IBA | located in, IDA PMID:24124604; EXP PMID:24178805; IDA PMID:25501895; IDA PMID:34058472; 1 more
- PKP4: is active in, IBA | located in, IDA PMID:22965878
- PLA2G2E: located in, EXP PMID:11922621; IEA
- PLA2G4A (phospholipase A2 group IVA): located in, IDA PMID:11375391; IEA
- PLA2G6 (phospholipase A2 group VI): located in, EXP PMID:18208975; IEA
- PLAA: is active in, IBA | located in, IDA PMID:27753622; IDA PMID:28007986; IEA
- PLAAT1: is active in, IBA | located in, IDA PMID:27623847; ISS; IEA
- PLAAT2: is active in, IBA | located in, EXP PMID:18163183; IEA
- PLAAT3: is active in, IBA | located in, EXP PMID:17374643; IEA
- PLAT: located in, IDA PMID:1632457; IEA
- PLCB1: is active in, IBA | located in, IDA PMID:11118617; ISS; IEA
- PLCB3: is active in, IDA PMID:29122926; IBA | located in, IEA
- PLCD1: is active in, IBA | located in, IDA PMID:15702972; IEA
- PLCD4: located in, EXP PMID:15140260; IEA
- PLCG1: located in, IDA PMID:15702972
- PLCG2: located in, IDA PMID:11331309
- PLCH1: is active in, IBA | located in, IDA PMID:15702972; EXP PMID:33820834; IEA
- PLCXD1: located in, EXP PMID:22732399; IEA
- PLCXD3: located in, EXP PMID:22732399; IEA
- PLEC: is active in, IBA; IEA
- PLEK: located in, IDA PMID:8694752; IDA PMID:9060471
- PLEKHA1: is active in, IBA | located in, EXP PMID:11802782; IDA PMID:12101241; IDA PMID:14516276; IEA
- PLEKHA2 (pleckstrin homology domain containing A2): is active in, IBA | located in, IDA PMID:19786618; IEA
- PLEKHA7: located in, EXP PMID:19041755; IEA
- PLEKHG4B: is active in, IBA | located in, IDA PMID:33310911; IEA
- PLEKHH2: is active in, IBA | located in, IDA; IDA PMID:22832517; IEA
- PLEKHM2: located in, EXP PMID:15905402; IEA
- PLEKHO1: located in, EXP PMID:15706351; IEA
- PLIN3: located in, EXP PMID:15545278; EXP PMID:26357594; TAS PMID:9590177; IEA
- PLK2: is active in, IBA | located in, IDA PMID:23983262
- PLK3: is active in, IBA | located in, IDA PMID:19490146; IEA
- PLK5: is active in, IBA | located in, IDA PMID:21245385; IEA
- PLOD2: located in, IMP PMID:35601416; IMP PMID:39769143; IEA
- PLPBP: is active in, IBA | located in, NAS PMID:10496079; IEA
- PLPP5 (phospholipid phosphatase 5): located in, TAS PMID:21219541
- PLSCR1: located in, IDA PMID:22052202; EXP PMID:22789739; EXP PMID:23501106; EXP PMID:29352288; 2 more
- PML: located in, IDA PMID:16778193; IDA PMID:18298799; EXP PMID:27211601; IDA PMID:9885291; 1 more
- PNKD: located in, EXP PMID:15496428; IEA
- PNMA1: located in, IDA PMID:10050892
- PNP: located in, IDA PMID:16930574; IDA PMID:3029074
- PNPLA1: is active in, IBA | located in, IDA PMID:22246504; IEA
- PNPT1: located in, IDA PMID:16055741; IEA
- PODN: located in, IDA PMID:15063725; IEA
- PODXL: located in, IDA PMID:18456258
- POGZ: located in, IDA PMID:20562864; IEA
- POLB: located in, IDA PMID:15725623; IDA PMID:19713937; IDA PMID:21362556; IEA
- POLDIP3: located in, TAS PMID:18423201; IEA
- POLR1C: located in, IDA PMID:33335104
- POLR2A: located in, EXP PMID:26566685; IEA
- POLR3A: located in, IDA PMID:33335104
- POLR3B: located in, IDA PMID:33335104
- POP7: located in, EXP PMID:14715275; IEA
- POU2AF3: located in, IDA PMID:24154973; IEA
- POU4F3 (POU class 4 homeobox 3): located in, IDA PMID:28790396; IEA
- POU5F1: located in, IDA PMID:18281244; IDA PMID:20458727; IDA (part of embryonic stem cell) PMID:21828274; IEA
- POU5F1B: located in, EXP PMID:20017164; IEA
- PPA1 (inorganic pyrophosphatase 1): located in, TAS PMID:16130169; IEA
- PPARG: located in, EXP PMID:17101779; IEA
- PPARGC1A: located in, EXP PMID:22589246; IEA
- PPFIA1: located in, TAS PMID:7796809; IEA
- PPFIA2: located in, TAS PMID:9624153; IEA
- PPHLN1: located in, EXP PMID:12853457; IEA
- PPIA: located in, IDA PMID:26095851; EXP PMID:29551599; IEA
- PPID: located in, IDA PMID:11525244; EXP PMID:18708059; IEA
- PPIH: located in, IDA PMID:9570313; IEA
- PPIL2 (peptidylprolyl isomerase like 2): located in, IDA PMID:15946952
- PPM1E: located in, EXP PMID:15496589; EXP PMID:16269004; IEA
- PPM1H: located in, IDA PMID:22586611; IEA
- PPP1CA: is active in, IDA PMID:23499489; IBA | located in, IDA PMID:11739654; EXP PMID:29769351; IPI PMID:35831509; IEA
- PPP1CC: is active in, IBA | located in, IDA PMID:11739654; IPI PMID:35831509; IEA
- PPP1R12A: is active in, IBA | located in, EXP PMID:12923170; IEA
- PPP1R12C: is active in, IBA | located in, EXP PMID:11399775; EXP PMID:12923170; IEA
- PPP1R13B: located in, EXP PMID:11684014; TAS PMID:15782125; IEA
- PPP1R13L: located in, EXP PMID:15489900; IEA
- PPP1R15A: located in, IDA PMID:21518769
- PPP1R7: is active in, IBA | located in, TAS PMID:7498485
- PPP1R9B: located in, IDA PMID:11278317; IDA PMID:19151759; IEA
- PPP2CA: is active in, IDA PMID:29063833 | located in, EXP PMID:16541025; EXP PMID:39032490; IEA
- PPP2R3C: located in, EXP PMID:15820313; IEA
- PPP2R5A: located in, IDA PMID:21075214; TAS PMID:8703017; IEA
- PPP2R5B (protein phosphatase 2 regulatory subunit B'beta): located in, TAS PMID:8703017; IEA
- PPP2R5E: located in, TAS PMID:8703017; IEA
- PPP3CA: is active in, IBA | located in, IDA PMID:15955804; IDA PMID:19154138; IDA PMID:22343722; IEA
- PPP3CB: is active in, IBA | located in, IDA PMID:19154138; IEA
- PPP3CC: is active in, IBA | located in, IDA PMID:19154138
- PPP4R4: located in, IDA PMID:18715871; IEA
- PPP5C: located in, EXP PMID:15383005; EXP PMID:19948726; IEA
- PPP6C: is active in, IBA | located in, EXP PMID:16769727; EXP PMID:17568194; IEA
- PRAME: is active in, IBA | located in, EXP PMID:23460923; IEA
- PRCD: located in, IDA PMID:24992209
- PRDM1: is active in, IBA; IEA | located in, IDA PMID:21421998; IEA
- PRDM11 (PR/SET domain 11): is active in, IBA | located in, EXP PMID:25499759; IEA
- PRDM16: is active in, ISS | located in, EXP PMID:22939622; IEA
- PRDX1: located in, IDA PMID:17603937; EXP PMID:9497357; IEA

GO term: cytoplasm
The contents of a cell excluding the plasma membrane and nucleus, but including other subcellular structures.
Identifier: GO:0005737
Parent terms: is a cellular anatomical structure; part of intracellular anatomical structure
Child terms with annotated genes: cytoplasmic ubiquitin ligase complex (13); protein phosphatase type 1 complex (23); cytoplasmic exosome (RNase complex) (14); cytoplasmic cyclin-dependent protein kinase holoenzyme complex (2); phagophore assembly site (36); polkadots (2); mitochondrion (1761); vacuole (912); endoplasmic reticulum (2141); endoplasmic reticulum-Golgi intermediate compartment (140); Golgi apparatus (1578); cytosol (5163); eukaryotic translation initiation factor 2 complex (5); eukaryotic translation initiation factor 2B complex (5); eukaryotic translation initiation factor 3 complex (16); eukaryotic translation elongation factor 1 complex (5); nascent polypeptide-associated complex (5); cytoplasmic microtubule (121); neurofilament (12); cell cortex (325); acetolactate synthase complex (1); phosphorylase kinase complex (5); protein farnesyltransferase complex (2); Rab-protein geranylgeranyltransferase complex (4); phenylalanine-tRNA ligase complex (2); eukaryotic translation initiation factor 4F complex (13); sarcoplasm (87); glutamate-cysteine ligase complex (2); translation release factor complex (3); membrane coat (96); SNARE complex (46); SCAR complex (11); PAN complex (2); cytoplasmic vesicle (2624); N-terminal protein acetyltransferase complex (10); G-protein beta/gamma-subunit complex (2); mitochondrial cloud (1); Atg12-Atg5-Atg16 complex (6); proteasome storage granule (19); methylosome (14); pICln-Sm protein complex (6); SMN-Sm protein complex (18); Scrib-APC-beta-catenin complex (2); keratohyalin granule (4); cytoplasmic ribonucleoprotein granule (249); UFD1-NPL4 complex (2); microbody (149); glycogen granule (4); RAVE complex (4); contractile muscle fiber (251); multi-eIF complex (2); translation initiation ternary complex (1); tricarboxylic acid cycle heteromeric enzyme complex (14); electron transfer flavoprotein complex (2); pyruvate dehydrogenase (lipoamide) phosphatase complex (2); perinuclear region of cytoplasm (754); signal recognition particle (162); Ski complex (3); germ plasm (28); phagophore (3)
